Gene set: MP_ABNORMAL_LARYNX_MORPHOLOGY
Species: Mus musculus
Database: MSigDB 2026.2.Mm, Mammalian Phenotype Ontology
Description: any structural anomaly of the organ of voice production located between the pharynx and the trachea
Exact source: MP:0002249

Members (39):
Rara, Rarg, Spdef, Chrd, 4933434E20Rik, Hoxa5, Bmper, Foxc1, Satb2, Tbx1, Pbx1, Sox9, Pax9, Zic3, Dlx6, Bmp5, Rxra, Gtf2ird1, Pkd1, Myog, Eya1, Atp11a, Psph, Bmp7, Dsg3,
Tshz1, Rspo2, Plg, Aldh1a2, Fstl1, Fbln1, Hoxa3, Sall3, Dlx5, Fgfrl1, Sox2, Rai1, Sh3pxd2a, Gli3
